myosin filament
Canis lupus familiaris, Gene Ontology annotations

A supramolecular fiber containing myosin heavy chains, plus associated light chains and other proteins, in which the myosin heavy chains are arranged into a filament.

Identifier: GO:0032982
Parent terms: is a supramolecular fiber
Child terms with annotated genes: striated muscle myosin thick filament (2); myosin II filament (2)
Aspect: cellular component
Evidence codes: IBA biological aspect of ancestor; IEA electronic annotation; ISS sequence or structural similarity

Genes annotated directly (3):
- MYH7 (myosin heavy chain 7): is active in, IBA | located in, ISS; IEA
- MYH10 (myosin heavy chain 10): located in, IEA
- MYO18A (myosin XVIIIA): located in, IEA

Genes annotated directly: is active in, IBA | located in, IEA (13):
MYH2, MYH14, MYH3, MYH16, MYH1, MYH9, MYH8, MYH4, MYH15, MYH11, MYO18B, MYH13, MYH7B

Further genes annotated to more specific terms (2):
MYBPC3, TRIM32
